Organism: Rattus norvegicus
Source: Gene Ontology annotations
Aspect: biological process
Evidence codes: IEA electronic annotation; ISO sequence orthology; ISS sequence or structural similarity

Genes annotated directly (4):
- Htr6 (5-hydroxytryptamine receptor 6): involved in, ISS; ISO
- Fgf13 (fibroblast growth factor 13): involved in, ISS; IEA; ISO
- Efhc1 (EF-hand domain containing 1): involved in, ISO
- Dixdc1 (DIX domain containing 1): involved in, ISO

Genes annotated directly: acts upstream of or within, ISO (9):
- Egfr (epidermal growth factor receptor)
- Dab1 (DAB adaptor protein 1)
- Pex13 (peroxisomal biogenesis factor 13)
- Psen1 (presenilin 1)
- Rhoa (ras homolog family member A)
- Nkx2-1 (NK2 homeobox 1)
- Lrp6 (LDL receptor related protein 6)
- Cx3cr1 (C-X3-C motif chemokine receptor 1)
- Pex5 (peroxisomal biogenesis factor 5)

Further genes annotated to more specific terms (45):
- Ctnnb1 (catenin beta 1)
- Cdk5r2 (cyclin-dependent kinase 5 regulatory subunit 2)
- Reln (reelin)
- Mdga1 (MAM domain containing glycosylphosphatidylinositol anchor 1)
- Zmiz1 (zinc finger, MIZ-type containing 1)
- Dab2ip (DAB2 interacting protein)
- Sun1 (Sad1 and UNC84 domain containing 1)
- Pou3f2 (POU class 3 homeobox 2)
- Lrp8 (LDL receptor related protein 8)
- Rac1 (Rac family small GTPase 1)
- P2ry12 (purinergic receptor P2Y12)
- Wdr47 (WD repeat domain 47)
- Fgfr1 (Fibroblast growth factor receptor 1)
- Foxg1 (forkhead box G1)
- Adat3 (adenosine deaminase, tRNA-specific 3)
- Ccdc141 (coiled-coil domain containing 141)
- Ndel1 (nudE neurodevelopment protein 1-like 1)
- Cul5 (cullin 5)
- Socs7 (suppressor of cytokine signaling 7)
- Adgrg1 (adhesion G protein-coupled receptor G1)
- Rtn4 (reticulon 4)
- Bmerb1 (bMERB domain containing 1)
- Nr2e1 (nuclear receptor subfamily 2, group E, member 1)
- Syne2 (spectrin repeat containing nuclear envelope protein 2)
- Disc1 (DISC1 scaffold protein)
- Fbxo45 (F-box protein 45)
- Arx (aristaless related homeobox)
- Pofut3 (protein O-fucosyltransferase 3)
- Lhx6 (LIM homeobox 6)
- Gli3 (GLI family zinc finger 3)
- Ulk4 (unc-51 like kinase 4)
- Rnf7 (ring finger protein 7)
- Mboat7 (membrane bound acylglycerophosphatidylinositol O-acyltransferase MBOAT7)
- Cdk5 (cyclin-dependent kinase 5)
- Dcx (doublecortin)
- Get4 (guided entry of tail-anchored proteins factor 4)
- Srgap2 (SLIT-ROBO Rho GTPase activating protein 2)
- Col3a1 (collagen type III alpha 1 chain)
- Robo1 (roundabout guidance receptor 1)
- Sun2 (Sad1 and UNC84 domain containing 2)
- Cdk5r1 (cyclin-dependent kinase 5 regulatory subunit 1)
- Pou3f3 (POU class 3 homeobox 3)
- Slit2 (slit guidance ligand 2)
- Lamb1 (laminin subunit beta 1)
- Pafah1b1 (platelet-activating factor acetylhydrolase 1b, regulatory subunit 1)

GO term: cerebral cortex cell migration
The orderly movement of cells from one site to another in the cerebral cortex.
Identifier: GO:0021795
Parent terms: is a telencephalon cell migration; part of cerebral cortex development
Child terms with annotated genes: cerebral cortex radially oriented cell migration (43); cerebral cortex tangential migration (7)
